yaf2
Homo sapiens, Harmonizome dataset GeneRIF Biological Term Annotations

YY1 associated factor 2. The protein encoded by this gene interacts with YY1, a zinc finger protein involved in negative regulation of muscle-restricted genes. This gene product itself contains a single N-terminal C2-X10-C2 zinc finger, and in contrast to YY1, is up-regulated during myogenic differentiation. It also facilitates proteolytic cleavage of YY1 by the calcium- activated protease, m-calpain, suggesting a mechanism by which this protein antagonizes the negative effect of YY1. Multiple alternatively spliced transcript variants have been found for this gene. [provided by RefSeq, Jul 2010] (NCBI Entrez Gene Database, 10138)

Set type: biological term
Association: gene-biological term associations from literature-supported statements describing functions of genes
Measurement: association by literature curation

Genes (2):
RYBP YAF2
